Relations of Homo sapiens BTK in MSigDB transcription factor motif sets, through Pathway Commons

BTK has its expression controlled by AR; BACH1; CDX2; DBP; ETS2; JUN; MAFG; NFE2; NFE2L1; NFE2L2; NR3C1; PAX4; POU2F1; STAT5A; STAT5B; TP53; ZEB1.